GO term: (S)-citramalyl-CoA lyase activity
Species: Gallus gallus
Database: Gene Ontology annotations
Description: Catalysis of the reaction: (3S)-citramalyl-CoA = acetyl-CoA + pyruvate.
Identifier: GO:0047777
Parent terms: is a oxo-acid-lyase activity
Aspect: molecular function
Evidence codes: IBA biological aspect of ancestor; IEA electronic annotation

Genes annotated directly (1):
- A0A8V0XPS2: enables, IEA; IBA
